# GO0045765 regulation of angiogenesis

Organism: Mus musculus
Source: miEAA, miRWalk GO mature

microRNAs (18):
- mmu-miR-103-3p
- mmu-miR-124-3p
- mmu-miR-128-3p
- mmu-miR-137-3p
- mmu-miR-149-5p
- mmu-miR-15a-5p
- mmu-miR-17-5p
- mmu-miR-206-3p
- mmu-miR-223-3p
- mmu-miR-24-3p
- mmu-miR-26a-5p
- mmu-miR-27b-3p
- mmu-miR-301b-3p
- mmu-miR-340-5p
- mmu-miR-34b-5p
- mmu-miR-541-5p
- mmu-miR-758-3p
- mmu-miR-9-5p
